# SPTB

Organism: Homo sapiens
Source: Harmonizome dataset Pathway Commons Protein-Protein Interactions
Set type: interacting protein
Association: protein-protein associations from low-throughput or high-throughput protein-protein interaction data
Measurement: association by data aggregation

spectrin, beta, erythrocytic. This locus encodes a member of the spectrin gene family. Spectrin proteins, along with ankyrin, play a role in cell membrane organization and stability. The protein encoded by this locus functions in stability of erythrocyte membranes, and mutations in this gene have been associated with spherocytosis type 2, hereditary elliptocytosis, and neonatal hemolytic anemia. Alternatively spliced transcript variants have been described. [provided by RefSeq, Nov 2009] (NCBI Entrez Gene Database, 6710)

Genes (26):
- TULP3 (TUB like protein 3)
- EPB41L3 (erythrocyte membrane protein band 4.1 like 3)
- DMTN (dematin actin binding protein)
- SPTA1 (spectrin alpha, erythrocytic 1)
- SPTAN1 (spectrin alpha, non-erythrocytic 1)
- ENO3 (enolase 3)
- NRAS (NRAS proto-oncogene, GTPase)
- MAPT (microtubule associated protein tau)
- HRAS (HRas proto-oncogene, GTPase)
- ADD1 (adducin 1)
- SNAPIN (SNAP associated protein)
- RASA3 (RAS p21 protein activator 3)
- YWHAQ (tyrosine 3-monooxygenase/tryptophan 5-monooxygenase activation protein theta)
- NCAM1 (neural cell adhesion molecule 1)
- UBC (ubiquitin C)
- ANK2 (ankyrin 2)
- SLC8A1 (solute carrier family 8 member A1)
- ACTB (actin beta)
- EPB41L2 (erythrocyte membrane protein band 4.1 like 2)
- SRC (SRC proto-oncogene, non-receptor tyrosine kinase)
- ANK1 (ankyrin 1)
- EPB41 (erythrocyte membrane protein band 4.1)
- CSRP3 (cysteine and glycine rich protein 3)
- LSM5 (LSM5 homolog, U6 small nuclear RNA and mRNA degradation associated)
- AP1G1 (adaptor related protein complex 1 subunit gamma 1)
- KRAS (KRas proto-oncogene, GTPase)

Link: http://www.ncbi.nlm.nih.gov/gene/6710
